GO term: regulation of transcriptional start site selection at RNA polymerase II promoter
Species: Rattus norvegicus
Database: Gene Ontology annotations
Description: Any process that modulates the rate, frequency or extent of a process involved in the selection of the specific location within the template strand of an RNA polymerase II promoter for hybridization of the cognate ribonucleotides and formation of first phosphodiester bond within the nascent transcript.
Identifier: GO:0001178
Synonyms: regulation of transcription start site selection at RNA polymerase II promoter
Parent terms: is a regulation of transcription, start site selection; is a regulation of transcription initiation by RNA polymerase II
Regulates: regulates transcriptional start site selection at RNA polymerase II promoter
Aspect: biological process
Evidence codes: IEA electronic annotation; ISO sequence orthology

Genes annotated directly (1):
- Pwwp2a (PWWP domain containing 2A): involved in, IEA; ISO
